Set: regulation of programmed necrotic cell death
Species: Homo sapiens
Database: Harmonizome dataset GO Biological Process Annotations 2023
Link: http://amigo.geneontology.org/amigo/term/GO_0062098
Set type: biological process
Association: gene-biological process associations from curated gene annotations
Measurement: association by literature curation

Genes (11):
- ASAH1 (N-acylsphingosine amidohydrolase 1)
- BIRC2 (baculoviral IAP repeat containing 2)
- BIRC3 (baculoviral IAP repeat containing 3)
- CFLAR (CASP8 and FADD like apoptosis regulator)
- CYLD (CYLD lysine 63 deubiquitinase)
- ITCH (itchy E3 ubiquitin protein ligase)
- NUPR1 (nuclear protein 1, transcriptional regulator)
- OGT (O-linked N-acetylglucosamine (GlcNAc) transferase)
- PELI1 (pellino E3 ubiquitin protein ligase 1)
- PRKN (parkin RBR E3 ubiquitin protein ligase)
- SPATA2 (spermatogenesis associated 2)
